cell competition in a multicellular organism
Rattus norvegicus, Gene Ontology annotations

Competitive interactions within multicellular organisms between cell populations that differ in growth rates, leading to the elimination of the slowest-growing cells.

Identifier: GO:0035212
Parent terms: is a cellular process; is a regulation of growth; part of multicellular organism development
Aspect: biological process
Evidence codes: ISO sequence orthology

Genes annotated directly (1):
- Dcaf1 (DDB1 and CUL4 associated factor 1): involved in, ISO
